# SODIUM BISULFITE

Organism: Homo sapiens
Source: DSigDB
Evidence: text mining of abstracts

Genes named with it (4):
- HTT (huntingtin): PMID 20398062, 20398062, 24679990, 24679990, 24679990
- TSC1 (TSC complex subunit 1): PMID 22277129, 21922274, 20945503, 23790641, 21663659, 20362674
- CDH2 (cadherin 2): PMID 23504555, 22228973, 20683729, 20572039, 20353702
- CDKN2A (cyclin dependent kinase inhibitor 2A): PMID 23790641, 24388707, 24388707, 23504555, 22228973, 20683729
